# lipoprotein lipase activity

Organism: Drosophila melanogaster
Source: Gene Ontology annotations
Aspect: molecular function
Evidence codes: IBA biological aspect of ancestor; IDA direct assay

Catalysis of the reaction: triacylglycerol + H2O = diacylglycerol + a carboxylate, where the triacylglycerol is part of a lipoprotein. May also hydrolyze diacylglycerol and phospholipids present in lipoproteins.

Genes annotated directly (1):
- inaE (inactivation no afterpotential E): enables, IDA PMID:18579079; IBA

Identifier: GO:0004465
Parent terms: is a triacylglycerol lipase activity
